Organism: Homo sapiens
Source: Enrichr library lncHUB lncRNA Co-Expression
Set type: genes whose expression correlates most with the named gene across public RNA-seq samples
Resource: https://amp.pharm.mssm.edu/lnchub/

Genes (100):
ADAP1 AMY1A AMY1B AMY1C AMY2A AMY2B ANKRD40CL ANKS4B AQP12A AQP12B AQP8 ASCL2 ATP10B B3GNT3 BANF2 BCL2L14 BCL2L15 C2CD4B CALML4 CASP9 CDH17 CDX1 CDX2 CEL CELA2A
CELA2B CELA3A CELA3B CFTR CLPS CLPSL1 COMTD1 COX19 CPA1 CPA2 CTRB1 CTRB2 CTRC CTRL CUZD1 EFNA2 EPB41L4B EPS8L3 ERP27 ETHE1 FAM3D FOXA3 FUT3 FUT5 GMDS
GP2 GPA33 GPHA2 GPR35 GUCA1C HEPH HNF4A IL22RA1 KIRREL2 LGALS4 MISP MNX1 MUC13 MYO1A MYO7B NR5A2 PDIA2 PDX1 PLA2G1B PLS1 PNLIP PNLIPRP1 POF1B PPP1R14D PRSS1
PRSS2 PRSS3 PTF1A PTPRH RBPJL REG3G SERPINI2 SLC39A5 SPACA3 SPINK1 SYCN TEX11 TMED6 TMEM238L TMEM45B TMEM52 TMEM54 TOR4A TPRN TPST2 TRABD2A TRIM15 TSPAN8 VIL1 ZNF575

Gene list: UBE2R2-AS1
